Organism: Caenorhabditis elegans
Source: WormBase phenotype annotations

Genes whose perturbation gives this phenotype (15):
- C49A1.11 (ncRNA): (allele) WBPaper00033137
- ceh-20 (Homeobox protein ceh-20): (RNAi) WBPaper00035102; (RNAi) WBPaper00004482
- ceh-34 (Homeobox protein ceh-34): (RNAi) WBPaper00033137
- egl-31: (allele) WB:WBVar00089519
- eya-1 (Protein phosphatase eya-1): (allele) WBPaper00033137
- hlh-1 (Myoblast determination protein 1 homolog): (RNAi) WBPaper00026712
- hlh-8 (Twist-related protein): (allele) WBPaper00036744
- let-381 (Forkhead box protein F): (allele) WBPaper00036106
- lit-1 (Serine/threonine kinase NLK): (RNAi) WBPaper00033137
- mab-5 (Homeobox protein mab-5): (allele) WBPaper00000913; (RNAi) WBPaper00035102
- mls-2 (Homeobox protein mls-2): (RNAi) WBPaper00026712
- pop-1 (Protein pop-1): (allele) WBPaper00033137; (RNAi) WBPaper00033137
- sys-1 (Beta-catenin homolog sys-1): (allele) WBPaper00033137; (RNAi) WBPaper00033137
- unc-62 (Homeobox protein unc-62): (RNAi) WBPaper00035102
- wrm-1 (Armadillo repeat-containing protein wrm-1): (RNAi) WBPaper00033137

Phenotype: M lineage variant
The descendants of the M precursor cell exhibit variations in developmental programs compared to their counterparts in control animals.  In C. elegans the M lineage is a postembryonic mesodermal lineage.
Identifier: WBPhenotype:0000095
Parent terms: is a cell physiology phenotype; is a postembryonic cell lineage variant
